# cytosolic large ribosomal subunit

Organism: Drosophila melanogaster
Source: Gene Ontology annotations
Aspect: cellular component
Evidence codes: IBA biological aspect of ancestor; IDA direct assay; IEA electronic annotation; ISS sequence or structural similarity; NAS non-traceable author statement; TAS traceable author statement

The large subunit of a ribosome located in the cytosol.

Genes annotated directly (54):
- RpL28 (Ribosomal protein L28): part of, TAS PMID:17927810; IBA
- RpL41 (Ribosomal protein L41): part of, NAS PMID:12196396; TAS PMID:17927810; ISS
- RpL35 (Ribosomal protein L35): part of, TAS PMID:17927810; IEA; IBA
- RpL22-like (Ribosomal protein L22-like): part of, TAS PMID:17927810
- RpL10Aa (Ribosomal protein L10Aa): part of, TAS PMID:17927810; IBA
- RpL14 (Ribosomal protein L14): part of, TAS PMID:17927810; IBA
- RpL7A (Ribosomal protein L7A): part of, TAS PMID:17927810; IBA; IEA
- RpL11 (Ribosomal protein L11): part of, TAS PMID:17927810; IBA
- RpL29 (Ribosomal protein L29): part of, TAS PMID:17927810; IBA
- RpL6 (Ribosomal protein L6): part of, TAS PMID:17927810; IBA
- RpL8 (Ribosomal protein L8): part of, TAS PMID:17927810; IBA
- RpL34b (Ribosomal protein L34b): part of, TAS PMID:17927810; IBA
- RpL24 (Ribosomal protein L24): part of, TAS PMID:17927810; IBA
- RpL40 (Ribosomal protein L40): part of, TAS PMID:17927810; IDA PMID:8111427
- RpLP2 (Ribosomal protein LP2): part of, TAS PMID:17927810; IEA
- RpL12 (Ribosomal protein L12): part of, TAS PMID:17927810; IBA
- RpLP1 (Ribosomal protein LP1): part of, TAS PMID:17927810; IBA
- RpL10Ab (Ribosomal protein L10Ab): part of, TAS PMID:17927810; IBA
- RpL23 (Ribosomal protein L23): part of, TAS PMID:17927810; IBA
- RpL26 (Ribosomal protein L26): part of, TAS PMID:17927810; IBA
- RpL24-like (Ribosomal protein L24-like): part of, TAS PMID:17927810
- RpL37A (Ribosomal protein L37A): part of, TAS PMID:17927810
- RpL23A (Ribosomal protein L23A): part of, TAS PMID:17927810; IBA
- RpL4 (Ribosomal protein L4): part of, TAS PMID:17927810; IBA
- RpLP0 (Ribosomal protein LP0): part of, TAS PMID:17927810; IBA
- RpL38 (Ribosomal protein L38): part of, TAS PMID:17927810; IBA
- RpL31 (Ribosomal protein L31): part of, TAS PMID:17927810; IBA
- RpL36A (Ribosomal protein L36A): part of, TAS PMID:17927810; IBA
- RpL7 (Ribosomal protein L7): part of, TAS PMID:17927810; IBA
- RpL27A (Ribosomal protein L27A): part of, TAS PMID:17927810; IBA
- RpL18A (Ribosomal protein L18A): part of, TAS PMID:17927810; IBA
- RpL27 (Ribosomal protein L27): part of, TAS PMID:17927810; IBA
- RpLP0-like (Ribosomal protein LP0-like): part of, TAS PMID:17927810; ISS
- RpL36 (Ribosomal protein L36): part of, TAS PMID:17927810; IBA
- RpL13A (Ribosomal protein L13A): part of, TAS PMID:17927810; IBA
- RpL17 (Ribosomal protein L17): part of, TAS PMID:17927810; IBA
- RpL39 (Ribosomal protein L39): part of, TAS PMID:17927810; IBA
- RpL32 (Ribosomal protein L32): part of, TAS PMID:17927810; IBA
- RpL9 (Ribosomal protein L9): part of, TAS PMID:17927810; IBA
- RpL21 (Ribosomal protein L21): part of, TAS PMID:17927810; IBA
- RpL37-2 (Ribosomal protein L37-2): part of, TAS PMID:17927810; IBA
- RpL15 (Ribosomal protein L15): part of, TAS PMID:17927810; IBA
- RpL35A (Ribosomal protein L35A): part of, TAS PMID:17927810; IBA
- RpL7-like (Ribosomal protein L7-like): part of, TAS PMID:17927810; IBA
- RpL19 (Ribosomal protein L19): part of, TAS PMID:17927810; IEA; IBA
- RpL18 (Ribosomal protein L18): part of, TAS PMID:17927810; IBA
- RpL30 (Ribosomal protein L30): part of, TAS PMID:17927810; IEA; IBA
- RpL34a (Ribosomal protein L34a): part of, TAS PMID:17927810; IBA
- RpL5 (Ribosomal protein L5): part of, NAS PMID:12368261; TAS PMID:17927810; IBA
- RpL13 (Ribosomal protein L13): part of, TAS PMID:17927810; IBA
- RpL37-1 (Ribosomal protein L37-1): part of, TAS PMID:17927810; IBA
- RpL10 (Ribosomal protein L10): part of, TAS PMID:17927810; IBA
- RpL3 (Ribosomal protein L3): part of, TAS PMID:17927810; IBA
- RpL22 (Ribosomal protein L22): part of, TAS PMID:17927810

Identifier: GO:0022625
Parent terms: is a large ribosomal subunit; part of cytosolic ribosome
